GO term: NADH-dependent peroxiredoxin activity
Species: Pseudomonas aeruginosa PAO1
Database: Gene Ontology annotations
Description: Catalysis of the reaction: a hydroperoxide + H+ + NADH = an alcohol + H2O + NAD+.
Identifier: GO:0102039
Synonyms: alkylhydroperoxide reductase activity
Parent terms: is a peroxiredoxin activity
Aspect: molecular function
Evidence codes: IEA electronic annotation

Genes annotated directly (2):
- ahpC (alkyl hydroperoxide reductase): enables, IEA
- ahpF (alkyl hydroperoxide reductase): enables, IEA
